Organism: Homo sapiens
Source: TFLink, small-scale evidence

Targets (2):
- TGFB1 (transforming growth factor beta 1): inferred by curator [TRRUST]; PMID 29087512, 22488473
- TIMP1 (TIMP metallopeptidase inhibitor 1): inferred by curator [TRRUST]; PMID 29087512, 22488473

Transcription factor: ASH1L (ASH1 like histone lysine methyltransferase)
